# ZFY (zinc finger protein Y-linked)

Organism: Homo sapiens
Source: ChEA3 tissue library, hematopoietic
Content: genes co-expressed with the factor in samples of this tissue

Co-expressed genes (300):
HAUS8P1, NDUFA5P6, RP11-512N21.1, NEUROD4, RP11-11L12.2, RP11-51E20.1, FRMD7, MTND3P19, RP11-20P5.2, TRNT1, U82670.9, CRYBB2P1, RBMY1HP, MOS, RP11-358N4.6, CTC-559E9.2, RP11-66B24.3, RP11-480O10.2, MIPEPP1, RP11-345K9.3, RPL12P43, FABP4, PSG7, RP11-561O4.1, WSCD2,
RPS10P28, DUOXA2, MTCO3P2, ACR, GPIHBP1, CYTH2, ACKR5, ARHGAP10, RP3-525L6.2, PALMD, NRAP, MATCAP2, CCL14, ASIP, DCTN1, RP11-58E21.1, BTNL9, TCP11X1, ST3GAL5, NHS, MUS81, IGHVII-74-1, COQ10BP2, GOT2P1, TAMM41,
HECW2, RP11-752G15.4, EFNA1, ATP8B3, TATDN2P3, LGALS17A, HOXC6, BCL10, KMT2E, ARHGAP26, UBL3, RP11-353J17.3, AKAP14, RP11-550C4.4, SREK1IP1, NPFF, RPS10P16, U66059.29, ADAP1, FZD1, RP11-566K19.9, CH507-42P11.1, DNASE1L3, CD300LG, PSG1,
AC026248.1, UBP1, RP11-33E15.1, PDE8A, KRABD5, ACTR3BP4, RP11-118B18.3, DENND2D, RP11-72H11.1, RP3-499B10.3, SHBG, SPINK5, RP11-12K11.1, RP11-781P14.3, KERA, CFAP144P1, CTD-3199J23.6, RP11-299L17.1, DNAI2, TMEM39B, RPS3AP23, PRR23D2, LRRC27, SHANK3, AC007272.3,
RASL12, FBXO25, ZSCAN5A, IFNWP9, XXYLT1, RP11-1060J15.3, PRR23D1, HSPE1P23, CTD-2262B20.1, SYF2P2, SUCLA2P3, CLECL1, NRBF2P5, PSMC1P12, ANKRD31, EIF4A1P11, AC000374.1, SUB1P3, AC019109.1, EIF5, SUSD4, RP3-461F17.3, SPOCK3, BCL2L14, NBEA,
RP4-673D20.6, MADCAM1, LA16C-60G3.7, STBD1, ARHGEF15, PRAF2, RP11-252I13.1, RPL7P43, BANF1P2, PIPOX, MUSK, RP5-967N21.2, BRD3OS, ACTN1, RP5-859M6.1, ZNF157, RP11-252P18.1, TPTE2P1, CFAP206, LPXN, UBE2V1P1, RP11-572P18.2, CYP7A1, CLVS1, ADH1C,
LSMEM1, RP11-417N10.5, DDX3Y, SLC16A11, RDH10, CSNK2A1, HAUS1P1, MTND5P13, RP11-963H4.2, HEY2, HEATR3, NBPF25P, TAF13, TUBAP1, PRR13P5, RP11-526D8.11, KRTAP6-3, MAN1A2, C2orf15, FAM90A24, C7, EIF2S2P4, NR2F2, CRYBB2, PPIG,
RP13-685P2.8, FHIP2B, SLC35E4, ZNF383, AP000568.2, RGS22, MAPK8IP1, MT1CP, SLC29A4P2, CASD1, UNC93B4, RP11-472E5.3, C3orf38, BMS1P13, IGLV3-9, RWDD1, INF2, UNC93B2, P3H2, ZNF37CP, BMPR1AP2, PRSS53, RP11-46B11.2, RP11-297B17.2, DNM1P47,
ZRANB3, ARX, FRMPD3, TLCD1, RP11-775L16.1, CH17-60O17.5, CCDC152, DUSP8P5, APC, NUDT13, RP11-290L7.3, PRRT3, RPS26P13, IGHV4-31, NIF3L1, RP4-738P11.4, PPP1R8P1, H4C16, RP11-160N1.8, RP11-40G16.1, RPS6P20, PPP1R13B, ARL2BPP7, SNRK, GTF2IP4,
C22orf42, GRB14, AC093838.4, LGALS7, AC009120.3, FAM78B, NOTCH2P1, MTATP6P3, CTD-2122P11.1, SWSAP1, CLEC19A, ZBTB24, RP11-829H16.5, CGN, DUSP6, KCTD5, RPS20P2, C3orf85, BDH2P1, MTCO1P46, CIMAP1B, KRT8P14, UBE2Q2P11, LYLDT1, S100A16,
TMEM41B, TRBV12-2, NLK, MAML1, CTD-2554C21.2, EEF1A1P31, CTD-2060C23.1, MRPL21, PCTP, KIAA0753, PAIP1P1, TUT1, CTD-2026D20.3, RP11-346I3.2, RASGEF1C, RPL23AP26, PES1P2, PLPP3, SNX9, RP11-66N5.2, LFNG, SLITRK2, BMPR1AP1, CHD5, PSME4,
RP1-273G13.1, CTC-394G3.2, ENPP5, PRB1, VN1R88P, MYPN, SNX19, CLLU1, KCNJ9, UPK3B, NSUN6, FAM86LP, WFS1, ABHD17AP6, YWHAEP3, NPM1P10, SEC63P1, RASGRP3, BCRP6, OR2A1, ARRDC4, AC006978.6, ESRP2, RPS3AP17, PGF
